Organism: Mus musculus
Source: miEAA, GO Annotations indirect mature

microRNAs (37):
- mmu-miR-134-5p
- mmu-miR-142a-5p
- mmu-miR-181a-5p
- mmu-miR-181b-5p
- mmu-miR-181c-5p
- mmu-miR-181d-5p
- mmu-miR-1958
- mmu-miR-199a-3p
- mmu-miR-199b-3p
- mmu-miR-297b-3p
- mmu-miR-301b-3p
- mmu-miR-3097-3p
- mmu-miR-329-3p
- mmu-miR-340-5p
- mmu-miR-344d-3p
- mmu-miR-344e-3p
- mmu-miR-3473d
- mmu-miR-362-3p
- mmu-miR-410-3p
- mmu-miR-466a-3p
- mmu-miR-466d-3p
- mmu-miR-466d-5p
- mmu-miR-466e-3p
- mmu-miR-466f-3p
- mmu-miR-466i-3p
- mmu-miR-466i-5p
- mmu-miR-466k
- mmu-miR-466l-5p
- mmu-miR-466n-3p
- mmu-miR-467g
- mmu-miR-5135
- mmu-miR-544-5p
- mmu-miR-669m-3p
- mmu-miR-674-5p
- mmu-miR-717
- mmu-miR-758-3p
- mmu-miR-9-5p

microRNA set: Golgi to lysosome transport (GO:0090160)
